Organism: Homo sapiens
Source: RegNetwork

Targets (16):
UBE2D3 CXADR MMP17 MMP9 LPAR2 MAPK3 HPGD CXCR4 JAG1 CDH2 MAPK1 POU5F1 CXCL12 VDR CDH1 CD44

Regulator: SNAI2 (snail family transcriptional repressor 2)
